Gene set: Lafora disease
Species: Homo sapiens
Database: Enrichr library Rare Diseases AutoRIF Gene Lists
Set type: genes associated with a disease
Resource: https://amp.pharm.mssm.edu/geneshot/

Genes (110):
TREM2, C9orf72, MAL, AIRE, CDKL5, C3, TWNK, STAM, NAV1, NFU1, CLC, CACNB4, SACS, EPM2AIP1, AGL, HSPA5, STBD1, MECP2, UBE2N, PREP, TYROBP, LGI1, ATF4, AGA, PPP1R3D,
SGK1, C4B, SIL1, HSF1, PRKN, SQSTM1, NUCLEOLIN, HIPK2, PTGS2, MTOR, GAN, DNM1L, CSTB, CHRNA4, NNAT, PRKAB1, TRIM32, TRIM25, NHLRC1, SCN1A, DDIT3, CLCN2, REN, CLN5, C6,
KCNQ2, BAD, ERG, MYC, SERPINI1, CLCA2, FOXO3, EBP, GBE1, MAP1LC3B, KY, DCP1A, EPM2A, PFKL, PRKAB2, C2, SCN1B, CA2, CTCF, STUB1, LAMP1, SMS, CXCL10, DVL2, EFHC1,
HSPA8, SCN2A, MOS, GAA, MSN, CASP3, IL10RA, DSP, IL6, GK, ATP1A2, SCN2B, CCL4, C3AR1, KCNQ3, PPP1R3C, BSCL2, CA3, PCDH19, CLN3, AIF1, MARCO, IL1B, ISCU, PANK2,
CTNNB1, FES, BRD2, ATG12, ARX, GFAP, CBLIF, SV2A, PRDM8, EMP2
